Organism: Homo sapiens
Source: Harmonizome dataset Reactome Pathways 2024
Set type: pathway
Association: protein-pathway associations from curated pathways
Measurement: association by literature curation

Genes (25):
AGER, APP, CHUK, HMGB1, IFIH1, IKBKB, IKBKG, MAP3K1, MAVS, NFKB1, NFKB2, NFKBIA, NFKBIB, NKIRAS1, NKIRAS2, RELA, RIGI, RNF135, S100A12, S100B, SAA1, TRAF2, TRAF6, TRIM25, TRIM4

Gene list: TRAF6 mediated NF-kB activation
Link: https://reactome.org/PathwayBrowser/#/R-HSA-933542
